p38MAPK cascade
Nakaseomyces glabratus CBS 138, Gene Ontology annotations

A MAPK cascade containing at least the p38MAPK (MAPK14) MAP kinase, or Hog1 in yeast. It starts with the activation of a MAP3K, and the consecutive activation of a MPK2K and of p38MAPK. The cascade can also contain an additional tier: the upstream MAP4K. The kinases in each tier phosphorylate and activate the kinases in the downstream tier. The p38MAPK cascade is activated by stress signals, including hyperosmolarity, as well as by G protein-coupled receptors, growth factors, and cytokines, and results in cellular responses such as cell proliferation, cell differentiation, apoptosis and inflammation.

Identifier: GO:0038066
Synonyms: p38 cascade; p38 MAPK cascade
Parent terms: is a MAPK cascade
Aspect: biological process
Evidence codes: IEA electronic annotation

Genes annotated directly (2):
- HOG1 (mitogen-activated protein kinase HOG1): acts upstream of or within, IEA
- SSK2 (mitogen-activated protein kinase kinase kinase SSK2): acts upstream of or within, IEA
